Organism: Mus musculus
Source: miEAA, miRTarBase mature

microRNAs (21):
mmu-miR-105 mmu-miR-129-1-3p mmu-miR-129-2-3p mmu-miR-290a-5p mmu-miR-291a-3p mmu-miR-292a-5p mmu-miR-294-3p mmu-miR-295-3p mmu-miR-302a-3p mmu-miR-302b-3p mmu-miR-302d-3p mmu-miR-3060-3p mmu-miR-3064-5p mmu-miR-3085-3p mmu-miR-3087-3p mmu-miR-3099-3p mmu-miR-3105-3p mmu-miR-3471 mmu-miR-380-3p mmu-miR-3966 mmu-miR-681

microRNA set: Anapc16
